regulation of dendrite morphogenesis (GO:0048814)
Drosophila melanogaster, FlyEnrichr library GO Biological Process 2018

Set type: genes annotated to a Gene Ontology biological process

Genes (32):
babos, CadN, cv-c, dar1, Dlic, Dscam1, Efhc1, Fmr1, fry, G9a, GM130, Hecw, kat-60L1, kn, Lis-1, Lrrk, lva, Nedd4, nudC, nudE, Rab1, Rac1, Sar1, sav, Sec23,
spas, ss, trc, tutl, unc-104, vvl, wts
